Kinase: RPS6KA3 (ribosomal protein S6 kinase A3)
Organism: Homo sapiens
Source: PTMsigDB
Category: kinase substrate sites from in vitro kinase-to-phosphosite screens

Substrates and sites (55):
- AGPS (alkylglycerone phosphate synthase): S65
- AHNAK (AHNAK nucleoprotein): S135
- AIFM1 (apoptosis inducing factor mitochondria associated 1): S112
- AIP (AHR interacting HSP90 co-chaperone): S43
- ARFGEF2 (ARF guanine nucleotide exchange factor 2): S277
- ARFIP2 (ARF interacting protein 2): S222
- BRAF (B-Raf proto-oncogene, serine/threonine kinase): S446
- C1QBP (complement C1q binding protein): S213
- CCT2 (chaperonin containing TCP1 subunit 2): S143
- CDK1 (cyclin dependent kinase 1): S39
- CNOT12 (CCR4-NOT transcription complex subunit 12): S1620; S920
- EIF2A (eukaryotic translation initiation factor 2A): S501
- EIF3H (eukaryotic translation initiation factor 3 subunit H): S290
- FKBP15 (FKBP prolyl isomerase family member 15): S1152
- FNBP1 (formin binding protein 1): S431
- FNBP1L (formin binding protein 1 like): S431
- GCN1 (GCN1 activator of EIF2AK4): S2657
- H1-2 (H1.2 linker histone, cluster member): S2
- HDGF (heparin binding growth factor): S107
- HDGFL2 (HDGF like 2): S395; S369
- IMPDH2 (inosine monophosphate dehydrogenase 2): S426
- IRS2 (insulin receptor substrate 2): S1174
- JPT1 (Jupiter microtubule associated homolog 1): S42
- KLC1 (kinesin light chain 1): S524
- KPNA2 (karyopherin subunit alpha 2): S55
- LARP7 (La ribonucleoprotein 7, transcriptional regulator): S258
- LRRFIP1 (LRR binding FLII interacting protein 1): S710
- NCAPD2 (non-SMC condensin I complex subunit D2): S1330
- NDRG1 (N-myc downstream regulated 1): S249
- NELFE (negative elongation factor complex member E): S131
- OPTN (optineurin): S469
- OSTF1 (osteoclast stimulating factor 1): S202
- OTUB1 (OTU deubiquitinase, ubiquitin aldehyde binding 1): S16
- PDAP1 (PDGFA associated protein 1): S57; S176
- PDCD4 (programmed cell death 4): S76
- PDS5B (PDS5 cohesin associated factor B): S27
- PDXDC1 (pyridoxal dependent decarboxylase domain containing 1): S631
- PFKP (phosphofructokinase, platelet): S386
- PGK1 (phosphoglycerate kinase 1): S387
- PHGDH (phosphoglycerate dehydrogenase): S12
- PIKFYVE (phosphoinositide kinase, FYVE-type zinc finger containing): S307
- PLA2G4A (phospholipase A2 group IVA): S724
- PPFIBP1 (PPFIB scaffold protein 1): S846; S850
- PRDX2 (peroxiredoxin 2): S112
- PRRC2A (proline rich coiled-coil 2A): S456
- RANBP3 (RAN binding protein 3): S58
- RPS6KA3 (ribosomal protein S6 kinase A3): S715
- SF3A2 (splicing factor 3a subunit 2): S153
- SPEN (spen family transcriptional repressor): S1268
- TPI1 (triosephosphate isomerase 1): S195
- UPF3B (UPF3B regulator of nonsense mediated mRNA decay): S166
- USP8 (ubiquitin specific peptidase 8): S719
- WDR62 (WD repeat domain 62): S49
- YBX3 (Y-box binding protein 3): S204
- ZNRD2 (zinc ribbon domain containing 2): S103
